microRNA set: TNFSF9
Species: Homo sapiens
Database: miEAA, miRTarBase mature

microRNAs (55):
- hsa-let-7a-5p
- hsa-let-7b-5p
- hsa-let-7c-5p
- hsa-let-7d-5p
- hsa-let-7e-5p
- hsa-let-7f-5p
- hsa-let-7g-5p
- hsa-let-7i-5p
- hsa-miR-1277-5p
- hsa-miR-15a-5p
- hsa-miR-15b-5p
- hsa-miR-16-5p
- hsa-miR-190a-3p
- hsa-miR-195-5p
- hsa-miR-202-3p
- hsa-miR-211-3p
- hsa-miR-214-3p
- hsa-miR-26b-5p
- hsa-miR-3121-3p
- hsa-miR-3123
- hsa-miR-3200-5p
- hsa-miR-335-5p
- hsa-miR-3619-5p
- hsa-miR-369-3p
- hsa-miR-374a-5p
- hsa-miR-374b-5p
- hsa-miR-3925-5p
- hsa-miR-3927-3p
- hsa-miR-410-3p
- hsa-miR-424-5p
- hsa-miR-4451
- hsa-miR-4458
- hsa-miR-4480
- hsa-miR-4500
- hsa-miR-4722-3p
- hsa-miR-4780
- hsa-miR-497-5p
- hsa-miR-5011-5p
- hsa-miR-5680
- hsa-miR-5692b
- hsa-miR-5692c
- hsa-miR-6510-5p
- hsa-miR-656-3p
- hsa-miR-6727-3p
- hsa-miR-6752-3p
- hsa-miR-6769a-3p
- hsa-miR-6801-3p
- hsa-miR-6810-3p
- hsa-miR-6831-5p
- hsa-miR-6832-5p
- hsa-miR-6838-5p
- hsa-miR-6846-3p
- hsa-miR-711
- hsa-miR-761
- hsa-miR-98-5p
